Organism: Danio rerio
Source: FishEnrichr library GO Biological Process GeneRIF Predicted zscore
Set type: genes predicted for the term from their co-expression with genes already linked to it

Genes (67):
fscn2b, pax6b, thrb, pcdh15a, mul2, frem2b, slc6a9, six7, unc5b, tfap2c, inab, rbp3, ndrg1b, nrp2b, vax2, sulf2b, zdhhc16a, macf1a, opn1lw2, hs3st3l, appb, gnb5b, prnpa, nme2a, abrab,
chrna6, hipk2, pdlim5a, opn4.1, ldb2a, opn1lw1, dclk2a, unc119a1, cep290, camk1gb, myog, slc17a7a, gatd3l, draxina, csrp1a, lgr4, clstn1, myo18aa, rhol, crb2a, nlk2, crb1, synj1, elovl4b, nrl,
pdha1b, ppm1e, guca1ab.1, rho, six3b, nes, asic1a, gjd2b, sema6d, hif1ab, gcgrb, lrp2a, sptan1, elovl5, sim1a, reep6, gja10b

Gene set: cGMP catabolic process (GO:0046069)
